ABplaaaaap
Caenorhabditis elegans, Alliance of Genome Resources curated wild-type expression

embryonic cell

Identifier: WBbt:0005845
Parent terms: is a embryonic cell

Genes expressed here (3):
- egl-18 (Putative transcription factor egl-18): (Nematoda Life Stage, in situ reporter) PMID:11532911
- elt-6 (Transcription factor elt-6): (Nematoda Life Stage, in situ reporter) PMID:11532911
- ten-1 (EGF-like domain-containing protein;Teneurin-1;Tox-GHH domain-containing protein): (Nematoda Life Stage, in situ reporter) PMID:15936327
